Organism: Danio rerio
Source: ZFIN single-gene phenotypes, by affected structure or process
Aspect: zebrafish anatomy

Genes whose perturbation gives this phenotype (6):
- amh (anti-Mullerian hormone): (decreased amount) amh<b1375/b1375> (AB) ZDB-PUB-190811-4
- cyp11a1.2 (cytochrome P450 family 11 subfamily A member 1, tandem duplicate 2): (decreased amount) cyp11a1.2<ihb317/ihb317> (AB) ZDB-PUB-211222-9; (increased amount) cyp11a1.2<ihb317/ihb317> (AB) ZDB-PUB-211222-9
- sycp1 (synaptonemal complex protein 1): (apoptotic) sycp1<t32228/t32228> ZDB-PUB-110602-17
- vip (vasoactive intestinal peptide): (absent) vip<zf3996/zf3996> (TU) ZDB-PUB-240711-5
- rbm46 (RNA binding motif protein 46): (decreased amount) rbm46<zf3601/zf3601> ZDB-PUB-210202-22
- prmt5 (protein arginine methyltransferase 5): (increased amount) prmt5<ihb1994/ihb1994> (AB) ZDB-PUB-190920-3

Phenotype: Leydig cell
A Leydig cell is a testosterone-secreting cell in the interstitial area, between the seminiferous tubules, in the testis.
Identifier: ZFA:0009108
Synonyms: interstitial cell
Parent terms: is a testosterone secreting cell
